# regulation of osteoclast development

Organism: Macaca mulatta
Source: Gene Ontology annotations
Aspect: biological process
Evidence codes: IBA biological aspect of ancestor; IEA electronic annotation

Any process that modulates the frequency, rate or extent of osteoclast development.

Genes annotated directly (2):
- NOTCH2 (notch receptor 2): involved in, IEA
- SIGLEC15 (sialic acid binding Ig like lectin 15): involved in, IBA

Further genes annotated to more specific terms (3):
FBN1, FBXW7, LILRB1

Identifier: GO:2001204
Synonyms: regulation of osteoclast cell development
Parent terms: is a regulation of hemopoiesis
Regulates: regulates osteoclast development
Child terms with annotated genes: negative regulation of osteoclast development (3)
